Organism: Homo sapiens
Source: Gene Ontology annotations
Aspect: molecular function
Evidence codes: IEA electronic annotation

Genes annotated directly (2):
- CD300E (CD300e molecule): enables, IEA
- SLC6A4 (solute carrier family 6 member 4): enables, IEA

GO term: cocaine binding
Binding to cocaine (2-beta-carbomethoxy-3-beta-benzoxytropane), an alkaloid obtained from dried leaves of the South American shrub Erythroxylon coca or by chemical synthesis.
Identifier: GO:0019811
Parent terms: is a cation binding; is a heterocyclic compound binding
